Organism: Drosophila melanogaster
Source: FlyEnrichr library GO Biological Process 2018
Set type: genes annotated to a Gene Ontology biological process

Genes (29):
- ast (asteroid)
- ato (atonal)
- ave (aveugle)
- Cbl (Cbl proto-oncogene)
- cni (cornichon)
- csw (corkscrew)
- cv-c (crossveinless c)
- dod (dodo)
- E(spl)m8-HLH (Enhancer of split m8, helix-loop-helix)
- ebi (ebi)
- ed (echinoid)
- Egfr (Epidermal growth factor receptor)
- fus (fusilli)
- grk (gurken)
- Krn (Keren)
- mago (mago nashi)
- msk (moleskin)
- Nrg (Neuroglian)
- pnt (pointed)
- Raf (Raf oncogene)
- rho (rhomboid)
- Rho1 (Rho1)
- rl (rolled)
- S (Star)
- Shc (SHC-adaptor protein)
- spen (split ends)
- spi (spitz)
- tsu (tsunagi)
- vn (vein)

Gene set: epidermal growth factor receptor signaling pathway (GO:0007173)
